Disease: hemochromatosis type 5
Species: Caenorhabditis elegans
Database: Alliance of Genome Resources disease annotations
Description: A hemochromatosis that has material basis in heterozygous mutation in the FTH1 gene on chromosome 11q12.
Identifier: DOID:0111031
Synonyms: FTH1-associated iron overload; FTH1-related iron overload; HEREDITARY HEMOCHROMATOSIS TYPE 5; HFE5; iron overload, autosomal dominant
Parent terms: is a hemochromatosis
Evidence codes: IEA electronic annotation

Associated genes (2):
- ftn-1 (Ferritin): implicated via orthology, IEA based on FTH1 (Hsa)
- ftn-2 (Ferritin): implicated via orthology, IEA based on FTH1 (Hsa)
